Cell type: Leukocyte, Cornea
Species: Homo sapiens
Database: CellMarker 2.0
Cell Ontology: CL:0000738
Papers: Time- and Stimulus-Dependent Characteristics of Innate Immune Cells in Organ-Cultured Human Corneal Tissue. Journal of innate immunity 2021 (PMID 34182556)
Tissue: Cornea
Condition: normal

Marker genes (1):
- PTPRC (protein tyrosine phosphatase receptor type C): reported as CD45; experiment (PMID 34182556)
